3-(2-hydroxy-4-(1,1-dimethylheptyl)phenyl)-4-(3-hydroxypropyl)cyclohexanol
Homo sapiens, Harmonizome dataset CTD Gene-Chemical Interactions

Link: http://ctdbase.org/detail.go?type=chem&acc=C054649
Set type: chemical
Association: gene-chemical associations by manual literature curation
Measurement: association by literature curation

Genes (25):
AKT1, ARRB2, CASP3, CCL2, CNR1, CNR2, CXCL8, DRD2, FOS, GNA13, GPR55, HTR2A, IFNG, IL1B, IL2, IL6, MAPK1, MAPK3, MAPK8, NOS2, PPP1R1B, PRL, TNF, TRPA1, TRPV2
